Set: EIF2AK3 human kinase ARCHS4 coexpression
Species: Homo sapiens
Database: Enrichr library ARCHS4 Kinases Coexp
Set type: genes whose expression correlates most with the named gene across public RNA-seq samples
Resource: http://amp.pharm.mssm.edu/archs4

Genes (299):
AC005779.2, ACTR3, ADPRH, AFTPH, AGFG1, AHR, AICDA, AKAP13, ANGPTL6, ANKRD33B, ARFGEF2, ATF4, ATOSA, ATP10D, ATP11B, ATP13A3, ATXN1L, BCL2, BCL2L11, BHLHE40, BIRC3, BIRC6, BLK, BLNK, BMF,
BRD2, BTAF1, BTG1, BTG2, BTLA, C3orf52, CA6, CANX, CCDC144BP, CD19, CD22, CD38, CD40, CD48, CD70, CD79A, CD80, CD83, CDK12, CDK13, CDV3, CH507-9B2.1, CHD2, CHORDC1, CHUK,
CLEC17A, CLINT1, CLTC, CMTR2, CNOT1, CPD, CPEB4, CR2, CREB3L2, CRYBG1, CSRNP1, CST5, CYLD, CYTH1, CYTIP, DDX3X, DENND4A, DGKD, DMXL1, DNAJC10, DOCK2, DUSP10, DUSP2, DUSP5, DYRK1A,
EBI3, EDEM1, EIF4B, ELF1, ELK4, ENTPD7, ERBIN, ERN1, EZR, FAM107B, FAM91A1, FCER2, FCRLA, FEM1C, FNBP1, FNDC3B, FOSL2, GABRR2, GADD45B, GCSAM, GGA2, GNA13, GPCPD1, GPR15, GPR52,
GPR55, HAPSTR1, HECTD1, HERC1, HERPUD1, HIC1, HLA-DMB, HLA-DOB, HLA-DRB1, HMCES, HSPA5, HTT, HYOU1, ICOSLG, IGHV5-78, IGLJ2, IGLV3-25, IGLV4-60, IKZF2, IKZF3, IL21R, IRAG2, IRF4, IRF8, ITPR2,
ITSN2, JMJD1C, JOSD1, KBTBD8, KDM2A, KHNYN, KIAA0040, KLF13, KLK1, KMT2C, LCN1, LCP1, LNPEP, LRBA, LRCH1, LRRC37A15P, LY75, LYSMD3, MALT1, MAN2A1, MBD2, MBNL1, MCL1, MCOLN2, MED13,
MKNK2, MLEC, MS4A1, MYO1E, MYO1G, MYO9B, NAP1L4P1, NCOA3, NDUFAF4P4, NEK6, NFKB1, NFKB2, NFKBIE, NFKBIZ, NONOP2, NR3C1, NR4A3, NUFIP2, NUP153, OTULIN, P2RY10, PABPC4, PAX5, PDPK1, PELI1,
PHF3, PI4K2B, PIK3AP1, PIKFYVE, PLEKHA2, PLEKHF2, PPP1R15B, PPP1R16B, PPP4R2, PPP4R3A, PPTC7, PRB2, PRB3, PRB4, PRDM2, PRH1, PRH2, PRMT2IP, PSME4, PTK2B, PURB, RAB30, RABGEF1, RALGAPB, RANBP2,
RAP1A, RAPGEF1, RAPGEF2, REL, RELT, RFTN1, RIC1, RND3, RNF103, RNF19A, RNF6, RP1-149A16.16, RP11-792A8.3, RPRD1B, RRM2B, RUBCNL, RUNX3, SEC14L1, SEC16A, SEC24A, SEL1L, SEL1L3, SEMA7A, SETX, SGMS1,
SGPP1, SLC15A4, SLC30A5, SMCR8, SMG1, SMR3B, SNX25, SP3, SPOPL, SPTY2D1, STAP1, STAT1, STATH, STK38L, STRN, SUSD6, SWAP70, SYVN1, TACC1, TANK, TASOR2, TENT2, TFEB, TIFA, TLR10,
TLR7, TM9SF3, TMEM131L, TNFAIP3, TNFRSF13B, TNFRSF17, TNFRSF8, TNFSF9, TNKS2, TRAF1, TRAF3, TRAPPC10, TRIM25, TRIM26, TRIP12, TRPM7, TSPAN33, TXNDC11, TXNDC5, UBC, UBE2J1, UBR5, UHMK1, UHRF2, USP12,
USP24, USP34, USP7, USPL1, WAPL, WASHC4, WDFY4, WDR26, XBP1P1, YTHDF3, ZBTB1, ZBTB32, ZBTB38, ZC3H12A, ZC3H12C, ZDHHC5, ZFAT, ZFP91, ZNF217, ZNF267, ZNF318, ZNFX1, ZNRF2, ZZEF1
